# negative regulation of type IV hypersensitivity

Organism: Rattus norvegicus
Source: Gene Ontology annotations
Aspect: biological process
Evidence codes: ISO sequence orthology

Any process that stops, prevents, or reduces the rate of type IV hypersensitivity, a type of inflammatory response.

Genes annotated directly (2):
- Il20rb (interleukin 20 receptor subunit beta): acts upstream of or within, ISO
- Spn (sialophorin): acts upstream of or within, ISO

Identifier: GO:0001808
Synonyms: down regulation of type IV hypersensitivity; down-regulation of type IV hypersensitivity; downregulation of type IV hypersensitivity
Parent terms: is a regulation of type IV hypersensitivity; is a negative regulation of T cell mediated immunity; is a negative regulation of hypersensitivity
Regulates: negatively regulates type IV hypersensitivity
